Organism: Homo sapiens
Source: TISSUES (Jensen lab), knowledge channel; confidence from 1 to 5
Aspect: BrendaTissueOBO

Genes annotated directly: confidence 4, UniProtKB-RC (26):
- AHNAK2 (AHNAK nucleoprotein 2)
- APOBEC3H (apolipoprotein B mRNA editing enzyme catalytic subunit 3H)
- ASCC1 (activating signal cointegrator 1 complex subunit 1)
- ATG16L2 (autophagy related 16 like 2)
- ATP6V0A2 (ATPase H+ transporting V0 subunit a2)
- CD164 (CD164 molecule)
- CHRDL1 (chordin like 1)
- CSNK1G3 (casein kinase 1 gamma 3)
- CXCL11 (C-X-C motif chemokine ligand 11)
- CXCR3 (C-X-C motif chemokine receptor 3)
- DNM2 (dynamin 2)
- FRMD5 (FERM domain containing 5)
- HOOK3 (hook microtubule tethering protein 3)
- KIAA1549L (KIAA1549 like)
- MACIR (macrophage immunometabolism regulator)
- MTDH (metadherin)
- NEMF (nuclear export mediator factor)
- PGM1 (phosphoglucomutase 1)
- PKM (pyruvate kinase M1/2)
- SACS (sacsin molecular chaperone)
- SNAP47 (synaptosome associated protein 47)
- TRIM34 (tripartite motif containing 34)
- TRIM6 (tripartite motif containing 6)
- TXNRD1 (thioredoxin reductase 1)
- ZGRF1 (zinc finger GRF-type containing 1)
- ZNF660 (zinc finger protein 660)

Term: astroglia
Neuroglia tissue made up of astrocytes.
Identifier: BTO:0003852
Parent terms: is a glia
Child terms with annotated genes: astroglial cell (26)
